Organism: Homo sapiens
Source: Harmonizome dataset GeneRIF Biological Term Annotations
Set type: biological term
Association: gene-biological term associations from literature-supported statements describing functions of genes
Measurement: association by literature curation

Genes (128):
ABCC4, ADAM17, AIRE, AKT1, ANXA1, APEX1, BAD, BAX, BCL2, BCL2L1, BRAP, CALR, CAMP, CASP2, CASP3, CASP6, CASP7, CASP9, CCL2, CD93, CDC42, CDKN1A, CDKN1B, CEBPA, CFLAR,
COPS5, CRP, CST7, CXCL8, CYP24A1, DDC, DEFB4A, DLL1, DNAJB1, ELAVL1, EPHB2, ESR2, F3, FAS, FASLG, GCLC, GDF15, GGCT, GGT1, GJA1, GLI2, GRK2, GSN, GSR, HIF1A,
HLA-B, HMOX1, HOXA10, HSPA4, IDO1, IFNAR2, IL10, IL32, IL6, INSR, ITGA3, ITGA4, ITGAX, ITGB1, KDM6A, KMT2A, LITAF, LYN, MAPK1, MAPK14, MCL1, MECOM, MIF, MIR424, MIR633,
MLLT3, MMP1, MMP2, MMP9, MYB, NFKB1, NOTCH1, NUP214, P2RY2, PAEP, PARP1, PLAGL2, PLAUR, PLK1, PML, POGLUT1, PPARG, PPP2R1B, PRKCD, PTGS1, PTGS2, PURA, RAC1, RARA, RELA,
RETN, ROCK1, RUNX1, RUNX1T1, SET, SFRP4, SOD3, SP1, STAT1, STAT2, STK17B, TF, TFE3, TFRC, THBS1, TLR2, TLR4, TLR6, TNF, TP53, TREM1, UGCG, VCP, VDR, VEGFA,
WT1, XIAP, XPO1

Gene set: u937
